POU2F1 (POU class 2 homeobox 1)
Homo sapiens, ChEA3, ReMap ChIP-seq library

Content: genes near the strongest ChIP-seq peaks of the factor, merged over experiments

Putative targets (1454):
MT-ND4 MT-ND4L MT-TR MT-TH MT-TS2 MT-TL2 MT-ND5 MT-ND3 MT-TG MT-CO3 MT-ATP6 MT-ATP8 MT-TK MT-CO2 MT-TD MT-TS1 MT-ND6 MT-TE MT-CYB MT-CO1 MT-TY MT-TC MT-TN MT-TA MT-TW
MT-TT MT-TP MT-ND2 MT-TM MT-TQ MT-TI MT-ND1 MT-TL1 MT-RNR2 MT-TV MT-RNR1 MT-TF NORAD CATSPERZ ESRRA CASC19 PPP6C KCNK4 H2BC4 H2AC6 RABEPK RUVBL2 GYS1 FCHO1 BAD
UBA1 TRMT112 PRDX5 INE1 RNU6-1190P RNU6-384P TMEM267 ID1 TARS1 MIR3193 ADSS2 UGT3A2 PTPRH CDK16 H1-6 CATSPERE WDR24 UBE2T RNU11 ZNF843 RNU7-1 POLR3B SPECC1 FBXO31 ZNF165
B3GALNT2 TMT1B C12orf57 TTC33 H4C3 RNU7-161P MID1IP1-AS1 MID1IP1 TEF PTPN6 STAT2 H2BC3 SNRPE CRLF3 H3C3 ATAD5 APOF C7 HPCAL4 TXNDC11 GPR137 PPIE H2BC7 NAA25 H2AC7
MLEC LINC01011 NQO2 LCN15 PARP16 RNU5A-1 RNU5B-1 LINC02146 LIMA1 HM13-AS1 RNU4-1 CASP1 SIRT4 RPS6KC1 H1-4 H2AC4 TAF12-DT H2BC5 KANSL2 RNU4-2 TAF12 H3C4 FTL B3GAT3 JMJD8
BATF2 TEAD4 LSM11 H2AC21 H2AC20 BOLA1 H2BC21 ZNF217 LINC02241 THG1L SNORA60 RNU7-40P H3C2 GGT7 PPP1R12B LYN H4C5 UBXN6 H2BC12 H2AC11 H4C9 EIF2B4 GTF3C2 SNX17 RALGAPB
SNORA71E SNHG1 SNORD25 SNORD26 SNORD27 SNORD28 SNORD30 SNORD22 SLC3A2 H2BC11 LAMP1 H2AC12 WDR74 RNU2-2 RNA5SP146 CCNL1 RNU6-495P ACSS2 HDGFL2 MIR3143 SNHG11 MAP1LC3B OSMR OSMR-DT KYAT1
LRRC8A RNU4-43P H2BC8 RICTOR H2AC8 ZFAND6 HFE H1-2 TMEM232 SLC25A46 LRRIQ4 SYT5 SNORA2B H4C4 DAND5 STUB1 RNU6-1315P LCN8 TNFSF10 TAX1BP3 RNU6-1191P EML3 EMC6 PPL SEC14L5
PANK3 IQCH RN7SL279P RNU6-315P CKS2 ROM1 CHASERR CHD2 MIR3175 RN7SL705P MIR4279 AAGAB CD55 LINC02899 MIR6798 H4C12 H2BC14 H4C11 MIR5585 H2AC14 MIR3153 H4C2 RNU6-750P FAM174B ACTR1A
H2BC15 CRB1 SLC35A3 ATPSCKMT CCT5 DHRS7B XPO6 TMEM39B H2AC15 LETMD1 SRP14 SRP14-DT KLHDC4 SNHG17 RNU7-56P FA2H SERPINB6 SUFU CDH18 IRF3 RRAS SCAF1 BCL2L12 SYAP1 SLC35G2
ARL2 ARL2-SNX15 TRAFD1 ITPKB FBXO4 PPP1R35 EPB41L1 GSR UBXN8 NT5C1A ZCWPW1 MIR762HG STOM MIR4519 PIGU TP53INP2 LRRC34 MEPCE NSUN4 SNORA71D TMT1A CCT4 COMMD1 RN7SL2 RN7SL3
NEMF COX6A2 RHBDL1 LY86 LGR4 MIR4458HG BAHCC1 SNORA24B ZSCAN16 ARMC5 MTA2 TUT1 XCL2 GPR21 H3C6 FBXL16 DPY19L3 GANAB INTS5 C19orf44 CALR3 CENPS-CORT TADA1 PGD WDR59
CENPS DDIT4-AS1 DDIT4 BCAR3 H3C10 SGO1 RNU6-1088P SNORA1B MSR1 RTN4IP1 RNU6-527P QRSL1 D2HGDH OXR1 MIR760 ZNRF1 AARS1 H2BC6 DDX19B DNTTIP2 RNU6-484P ATP5MF ZNF789 ATP5MF-PTCD1 STX5
PTCD1 ARHGAP40 H4C1 ZNF654 ZNF394 CASP5 PDE8A FAAH ZNF513 RIMOC1 DNAAF3 MIR6879 USE1 OCEL1 SECISBP2 PTGS2 PACERR GADD45GIP1 H2AC13 GASAL1 SLC16A7 SNORA71C RANBP10 TSNAXIP1 MYCBP2-AS2
H2BC13 H3C1 CBLB SFPQ MAN1A2 LINC02226 LINC00301 MIR1268B CCNB2 CRTC3-AS1 BLM MYO10 LINC01356 MIR4746 CDK20 PZP BCAS2 LINC02224 RNU6-1318P ARRB1 ATN1 CTPS2 MIR200CHG GSG1L LINC02064
LRRC31 MIR200C RN7SKP122 RNA5SP397 HM13 MIR4740 RNU6-1223P UQCR11 SNORA2A MIR141 GMEB1 FAM151B LCN6 NFIX SNORA71A MBD3 TMEM86B RNA5SP176 H1-3 RNU1-108P LINC02228 LINC02211 RNY1 RNY4 RNY3
MIR4424 GHET1 H1-1 GP9 POGK EXOSC6 FBXO47 PRDM9 LINC02103 BAX PEX39 RPL7L1 IGF2BP3 RNU7-143P ZKSCAN5 USP11 SPACDR DCP1A SNORD38C IGKV2D-40 CTNS MIR6722 KRABD2 ODF4 LHB
SHPK ZBTB35 KIF2C RPS8 PPP6R3 FYB1 ARPIN ARPIN-AP3S2 AP3S2 RNU7-111P RNU7-121P TNRC6C RHOT2 RNU5D-1 RNU6-374P MIR6804 KDELR2 SNORD55 ABCA3 HDGF DAGLB MIR1291 TMEM141 SNORA2C RNU2-4P
SNORA71B LINC02100 RNU6-1273P PRMT1 MIR762 SNORD46 PLCB3 RNU6-176P MIR4671 COQ4 FKBP8 KXD1 TRUB2 GOLGA2 MIR4458 CSRNP2 ELL BCL7C PTK2 RNU6-258P TBL1X H4C6 PCOLCE-AS1 LRCH4 PCOLCE
MOSPD3 CTF1 MIR1255B2 GON4L SYT11 GRID2IP SCARNA12 ADGRB2 MYCBP2-AS1 LINC00987 KPNA6 SWI5 MAP3K21 DAB2 FBXL19 USP50 LINC00910 SNORD38A FBXL19-AS1 DENND1B ZDHHC4 METRN RNU6-660P IL23A SV2A
FZD8 ELAC2 C9orf40 PLA2G4E-AS1 STAT3 USP4 BCAP29 CENPK OMA1 TRMT61B ATF7IP GLG1 MRPS23 CACFD1 DNAJA2 ZNF584 AGPAT5 METTL25 ATAD2B EIF2S2 NAXD POLA2 ZFP1 PRDM10-DT FBXO34
JAG1 DIAPH1 WDR45 MROH2B MPLKIP IARS1 IRS2 ZSCAN32 SLC33A1 ATF6 CC2D1A SORBS1 VPS36 EIF3D JAG2 ELOC SSNA1 TOMM20 EOLA2-DT CHMP4C IER5 MIR4428 MIR4515 GSPT1 GSTA4
DNAJC11 TMEM161A MMP17 FAM219A ERCC1 MYC NDUFC2-KCTD14 PPFIA1 ZNF302 CTDNEP1 MED16 DNA2 ZNF438 CIAO2A EGLN2 MRPS17 PSAT1 EOLA1-DT PHB1 PSMC2 PALB2 GIN1 JPX PPIP5K2 DNAAF4
BTBD1 DDX46 ABTB3 PDCD7 UQCC4 GADD45A OIP5-AS1 LINC02270 SARS1 CHURC1-FNTB ACSL3 PSMA5 FAM149B1 CHD6 FNBP4 WHAMM OSER1 ANAPC2 SWT1 PPWD1 RGS5 ABTB2 TOMM5 HECTD4 PARP2
LUC7L COPE WIPI2 NIPSNAP2 TMSB4X THRAP3 RNF169 CFAP20 SLC25A36 COL25A1-DT PAN2 HEATR1 DAB1 SPANXB1 TRMT1L BCLAF1 MDN1 SLC25A51 PEX11B TRERF1 DBT SLC45A4 CABLES2 GTPBP1 CARNMT1-AS1
TRIM37 H2BC10 HMGA1 STARD7 ZFAND5 ORAI1 BLOC1S6 SGPP1 EXD2 OAZ2 CNOT12 MUC19 POLDIP3 PLEKHG2 ARL14EP NUDT15 RPPH1 TMEM259 ADGRF1 TOGARAM1 DNASE2 H2AC17 ELF3-AS1 FH H2BC26
SCARNA2 DRC3 MIR320A EVPLL CCDC107 GABPB2 COG3 KBTBD6 THAP5 EPHB4 KICS2 DENND5B-AS1 POP7 GAPVD1 SNORD13 NOLC1 ARL5A COMMD2 PRDM10 MAT2B ZFYVE9 NDUFA7 XRCC6 RNU6ATAC DYNC2I1
H2AC25 RABIF DYNC2I2 STIL CFAP36 AMER1 SUOX RNU2-63P NVL WWC2-AS2 DCTN5 AKT2 TFRC H2AJ ZNF226 MTF2 SREBF2 ATG7 IFIT2 PIM2 PITX1 TLE4 CDC42SE1 ANGPTL1 SERBP1
ZNF174 SGF29 DESI1 TMEM9B-AS1 MIR1199 POU2F1 H3C12 RPUSD2 PLIN3 SNX1 TSPAN13 PLPBP SLC16A1-AS1 BCAS1 UBXN2A DBNL LAMTOR5 PHLPP1 MCPH1-AS1 ATF7 PCDHGB3 PIH1D1 RNU6-8 SNORD118 MIR3678
ALDH16A1 CHCHD6 POLR3D LMAN2L ARHGAP5 KCTD5 OOSP2 GPATCH8 LARS1 CDC42 RNU4ATAC EXOG C15orf61 ENY2 PPME1 EHD4 STK11IP TMEM70 E2F3 TM2D1 MTIF2 LINC01701 CHURC1 LINC00667 RNU12
EDRF1 SRF ATP5F1B PELI1 CHRAC1 RNU5E-1 MAP2K6 GRB2 TAF1B PNPLA8 RNVU1-21 SNORD3G FAM162A POLG MDM2 TOP1 ATP6V0C ZNF281 DDX49 PRRC1 STAG1 H2BC17 ACTN4 ADNP BLCAP
PAFAH2 SLC35B4 SERTAD1 ILF2 PSMD11 SP1 OTUD7B EOLA2 RNU6-9 WWC2 NOC3L SNORA3C NEAT1 IL1RAP PKNOX1 ZMIZ2 OSER1-DT EIF2B3 SMPDL3B PIGBOS1 RNU6-2 NUDCD1 TTI2 BRIX1 MYNN
HECTD1 RNU6-1 RC3H2 CD300LB CNIH1 HEMK1 ZNF181 ZCCHC24 RNU6-947P FUT8-AS1 BRME1 BTN2A1 PCCA TOM1L2 RAB27A CLU C2CD3 SUGCT NDC1 SP2 DNAJB9 RBBP5 NBPF1 INTS7 DNAJC3-DT
SOS2 BBOF1 COL25A1 SMG7 KMT5C DTL NDUFC2 SLAMF6 CTDSPL2 NUP107 TRPC4AP CCDC59 ZBTB4 CDV3 CDC73 ERCC2 ZBTB5 IFIT3 IFITM3 WDR20 CPLANE1 LINC01569 COA1 ENTPD5 PRR34-AS1
COX11 RPS28 SMG7-AS1 ASAP2 THBS3 NIFK PCDH12 GAS1 RN7SL1 RNU6-474P CLSPN STXBP4 ERGIC2 POLR2A LINC02525 ZFAND1 PIGB ZNF146 MAFA PJA2 KLHL12 MSL2 TTC3 GDAP2 ADNP-AS1
EBAG9 DSCC1 ESRP2 TMEM9B OR6C65 STARD7-AS1 ARHGAP5-AS1 PIGP DNAJC3 MIRLET7BHG LRIG2 HCFC2 LINC01176 PIP4P1 OSGEP KLHL33 APEX1 PNP TRAV39 HSP90AA1 ARNT SNRPA1 RNU6-358P WDR3 PHF12
EOLA1 UBE2S MKLN1-AS OR6C4 GORASP2 KCTD3 OR6C6 CSDE1 TSN SIRT5 DENND4C LINC00526 ICAM5 PRMT2 PPFIBP1 ARL8B MAP4K4 MIR5708 TERB1 ZNF263 EXOC8 MRPL53 NPL ZSCAN9 RNU6-994P
CAPZA1 FKBP9 PPP4R3A RPL37A DNAJC2 S100PBP PPP1R14B RAB23 SPNS1 LINC00921 DLX1 TRIP11 YARS1 RN7SL784P RNU7-96P EBP KCTD13 ARHGEF12 MTX1 MIX23 KCNMB4 SLC16A1 SNORD59A STARD10 GLT8D2
PRR34 HP1BP3 RAP1B LINC01307 SLC12A9 MIR4719 PRPS2 CCSER2 DHCR7 SLC26A5 PAM CCDC34 GCNT3 CRP FAM76A ECD IQCH-AS1 MISP3 TET2 NUDT8 FER LCN10 RNU4-50P ST7L MIR4683
PRC1 SNORA14B ELP5 RPA4 CFAP263 RNU6-856P H3C8 WWTR1-AS1 SLC35A2 TIMM17B PQBP1 PRDX1 NADSYN1 GAS1RR LINC02316 RN7SKP204 FBXO24 METAP2 CCNQ ZNF143 CCDC24 SNORA84 DNAI1 ATP5MC2 PER2
SNORD63B MIR3651 CA11 FGF7 COPRS LINC02560 MOV10 CDA DENND5B RN7SL183P KEAP1 RN7SL352P SCAF11 ADI1 POU6F1 ARAP1 RNA5SP201 DOK4 RNU6-1105P MTMR2 RNU6-796P RNU6-339P SPRTN RNU6-7 RNA5SP399
PITX1-AS1 EIF4EBP2 CASC11 AMD1 SDHA GCSH CCDC127 POLR2H AMY2B SLC25A25 AMZ1 MIR125B2 NAIF1 GARIN2 CLCN2 LINC02028 C3orf18 IL15 SPATA12 PIGL MIR219A2 RNU6-370P PNPLA6 MTRNR2L1 CCL28
MORF4L1 BASP1-AS1 PIPOX FUT8 RNU2-31P P4HA3 CRPPA LINC00485 SCGB2B2 CCL22 RN7SL634P RN7SKP11 MED24 LONRF1 RNU5E-4P DGAT2L6 TOB2 DAG1 GPR52 WDCP TRGV1 MIR21 RN7SKP8 CCDC88B COXFA4L2
KIF18A LINC00659 RNU6-1311P METTL15 P4HA3-AS1 RNU7-35P WFDC11 FKBP1B RN7SL371P ARF6 DHRS1 UBA52 SLBP NOP9 MIR4756 RN7SKP226 RNU6-1189P MIR607 RNU6-542P NCAN LINC00304 ICAM4 LINC00334 DPEP2 SNORA7B
TRPT1 NUDT22 DNAJC4 VEGFB FKBP2 ECI2 ELF3 LINC00561 NTRK1 GOSR2 CDH17 SNX15 RNU6-756P RNU6-875P VIT SLC35G6 RN7SL37P TJP3 NCOR1 TMEM107 RNU6-1280P BTLA ADAMTS7 HMGB3 A2ML1-AS2
HTD2 RPP14 MIR4530 RNU6-439P PRKG2 SRD5A1 MIR600HG BAIAP3 C1QTNF1 CHMP7 NSUN2 GET4 P2RY12 PPP1R14D MIR641 MIR548AA1 ATPAF2 SUN1 H4C16 MIR8078 KRT13 GID4 ZNF713 SNX18 SIN3A
SARDH USP45 RNU6-938P FKBP14 FAM209A SNORD63 RN7SL783P LRRC42 PGBDF RNF213 GOLT1A LRP4-AS1 ACTRT3 WWTR1-IT1 IFT25 PCDHGA6 FSD2 PAK6-AS1 RNA5SP130 CKAP5 LINCMD1 SLC1A5 EVL MIR624 RNU6-745P
RNU6-227P LIMK1 H4C7 S100G PSMD8 CLEC14A RNU2-23P RN7SL481P SHFL SPMIP8 FER1L6-AS1 KRTAP5-9 RAD1 LINC02346 MIR6835 LPCAT2 RN7SL60P PPP1R26 LINC02347 PHB2 MIR6843 PLEKHA8 NAALADL2-AS3 MIR4666A PARD3
SNORA22 ZNF624 CCDC32 MIR6773 RNU6-993P RN7SL535P EMG1 SERPINI1 RNU6-450P HYAL4 RNU6-220P SIGLEC10 RNU6-91P JOSD1 TSTD3P WFDC8 RNU7-26P MIR4477A RNU6-910P MIR8056 PADI6 KLF9 RNU5F-4P MIR3142HG TAS2R7
RNU2-52P RN7SL652P MIR3194 ADCY5 RNU1-84P RNU4-20P MIR6507 RNU7-179P PDCD10 LINC02577 OTUD3 TMEM250 A2ML1 C9orf153 PARD3-DT RNU6-539P S100A7A LINC01144 MEF2D RNA5SP382 OR4D1 SNAP23 RNU7-70P RNU6-1089P HSPA2
MIR5188 ZNF106 RNU7-84P LINC01220 SPOCD1 TTC36 ADPRHL1 DMXL2 RPPH1-2P DAPK3 CKAP2 MIR4738 RN7SL596P RN7SL799P HMGN5 SH3BGRL MIR182 MIR4503 CAPN7 THRA LINC02138 CFAP44-AS1 LINC00963 RNU6-630P RNA5SP191
AGRN CUL1 UNK SH2D2A KRTAP12-1 CCDC183 ZNF689 TMEM221 GRM7-AS3 MIR23A C11orf98 LINC00297 TNFSF9 FAM234A MIR27A GZMB SGCE PAUPAR SNX10 CSKMT RNU1-151P NIHCOLE RRAS2 QNG1 CNN2
PEG10 MIR24-2 LINC00957 OIT3 MIR3181 NUBP1 EPIST RNF225 RNU6-254P RN7SKP160 GCNT7 SNORA57 GKN1 TMEM150B TNRC6A RITA1 RN7SKP264 NDRG1 DDX54 SMPD5 CYLD TXLNG PPP1R26-AS1 ZFYVE27 ZFP36
RNPS1 MIR133B ANKRD2 VPS54 LCOR ING5 VWDE PCDHB2 KLF1 GTF3C2-AS1 RNF207 TDRD10 TMEM14EP H4C13 H3C11 H1-5 H2AC16 RNU7-6P MITF CFAP157 LINC02174 ATP5IF1 SHE RNU1-44P SMARCA4
RN7SL146P H3-3B TEP1 RN7SL57P UNKL H3C7 H2BC9 UNC119B PCDHGA5 MIR548X2 CBLN1 PTP4A2 LINC01841 SGO1-AS1 NFX1 MANBAL OSBPL2 PON3 RN7SL750P SCARNA11 RNU2-12P MRPS14 CDC42-IT1 MIR3170 RPL26
MSH6 MIR8085 UBC ACBD6 ASPDH UBE3A RNU5A-7P POU3F1 CASP2 TMEM129 SNORD60 PAX6 SELL RNU6-844P MED27 RNU6-465P SNORD37 AMDHD2 TACC3 RN7SKP213 ZC3H6 TRGV2 GTPBP8 MIR600 ATP5MJ
RNU6-1313P GGA1 AP4S1 NLRC3 RPL4 RN7SL172P RIT1 RPS3 ZSWIM5 MIR6512 SNHG19 SH3GLB1 HMGA1P4 NNAT TDRD9 CAPNS1 REM2 MAD2L1BP KLRF1 RBM4B MTHFD1 GABARAPL1 IL6R DNAH5 RN7SL396P
TAGLN3 MIR7155 HMGCL TRAF7 TGFB1I1 SIT1 MOGS FANCE CBFA2T2 MIR6837 LINC02186 GTPBP2 RNU6-1111P MIR6740 NPR1 LINC02160 NXNL1 LINC01291 RPP40 RNA5SP68 MIR6738 KHDC4 SNORA80E RXFP4 RNU6ATAC16P
TM4SF19 MIR7-1 DBP CHRNA5
